Phenotype: normal level of DSR-containing meiotic gene mRNA during vegetative growth
Species: Schizosaccharomyces pombe
Database: PomBase single-locus phenotype annotations
Description: A cell phenotype observed in the vegetative growth phase of the life cycle in which the amount of one or more RNAs that are normally expressed during meiosis, and that contain determinant of selective removal (DSR) sequences, measured in a cell is normal (i.e. indistinguishable from wild type).
Identifier: FYPO:0003747
Synonyms: normal level of DSR-containing meiosis gene mRNA during vegetative growth; normal level of DSR-containing meiotic gene RNA during vegetative growth; normal level of DSR-containing meiotic gene transcripts during vegetative growth; normal level of DSR-containing meiotic nuclear division gene mRNA during vegetative growth
Parent terms: is a normal level of meiotic gene mRNA during vegetative growth

Genes whose perturbation gives this phenotype (10):
- mamRNA: mamRNAdelta (deletion, quantitative PCR) PMID:33536434; mamRNAdelta (deletion, transcript expression level) PMID:33536434
- red1 (protein Red1): red1-E32R (amino_acid_mutation, Not assayed or wild type, transcript expression level) PMID:36002457
- pir2 (C2H2-type zinc finger domain-containing protein): pir2+ (wild_type, Knockdown, transcript expression level) PMID:24713849
- rhn1 (RNA polymerase II transcription termination factor): rhn1delta (deletion, transcript expression level) PMID:22912768
- ago1 (argonaute): ago1delta (deletion, transcript expression level) PMID:22144463
- snR107: snR107delta (deletion, quantitative PCR) PMID:40185772
- mei2 (RNA-binding protein Mei2): mei2delta (deletion, transcript expression level) PMID:21317872
- sme2 (ncRNA): sme2delta (deletion, transcript expression level) PMID:21317872
- cid14 (TRAMP complex poly(A) polymerase subunit Cid14): cid14delta (deletion, transcript expression level) PMID:20512112
- rmn1 (MTREC (exosome adaptor) complex RNA-binding subunit Rmn1): rmn1delta (deletion, transcript expression level) PMID:24713849
